Gene set: ifitm1
Species: Homo sapiens
Database: Harmonizome dataset GeneRIF Biological Term Annotations
Description: interferon induced transmembrane protein 1.  (NCBI Entrez Gene Database, 8519)
Set type: biological term
Association: gene-biological term associations from literature-supported statements describing functions of genes
Measurement: association by literature curation

Genes (9):
MIR130A, CAV1, RUNX2, IFITM3, IFIT1, TFR2, ULBP1, IFITM1, IFITM2
